negative regulation of cell cycle (GO:0045786)
Drosophila melanogaster, FlyEnrichr library GO Biological Process GeneRIF Predicted zscore

Set type: genes predicted for the term from their co-expression with genes already linked to it

Genes (10):
Nup153, H, Nup358, pds5, hang, nito, Polr2A, woc, dx, ADD1
